Organism: Mus musculus
Source: Rat Genome Database disease ontology annotations
Evidence codes: IAGP association of genotype and phenotype; ISO sequence orthology

Genes annotated directly (1):
- Ubap1 (ubiquitin-associated protein 1): IAGP from MouseDO; ISO from OMIM; ISO from ClinVar PMID:25741868

Disease: hereditary spastic paraplegia 80
A hereditary spastic paraplegia characterized by juvenile-onset of progressive spasticity and hyperreflexia affecting mainly the lower limbs that has material basis in heterozygous mutation in the UBAP1 gene on chromosome 9p13.3.
Identifier: DOID:0112341
Synonyms: autosomal dominant spastic paraplegia 80; SPG80; UBAP1-related condition
Parent terms: is a autosomal dominant disease; is a hereditary spastic paraplegia
